Ubiquitin thioesterase L1 (UCHL1)
Therapeutic Target Database, preclinical target

Gene: UCHL1
Synonyms: Ubiquitin thiolesterase L1; Ubiquitin carboxyl-terminal hydrolase isozyme L1; Ubiquitin carboxy-terminal hydrolase L1; UCH-L1; PGP9.5; PGP 9.5; Neuron cytoplasmic protein 9.5
Class: Peptidase
EC number: EC 3.4.19.12
Function: Ubiquitin-protein hydrolase involved both in the processing of ubiquitin precursors and of ubiquitinated proteins. This enzyme is a thiol protease that recognizes and hydrolyzes a peptide bond at the C-terminal glycine of ubiquitin. Also binds to free monoubiquitin and may prevent its degradation in lysosomes. The homodimer may have ATP-independent ubiquitin ligase activity.

Drugs by highest clinical status
Preclinical: LDN-57444; NSC632839
Investigative: LDN-91946 (inhibitor)
